Set: PMC5078889-12916 2016 705 MOESM1 ESM.docx-2-CDK12 CDK12
Species: Homo sapiens
Database: Enrichr library Rummagene kinases
Study: PMC5078889
Set type: gene sets mined from supplementary tables of open-access papers
Resource: https://rummagene.com/

Genes (31):
AMER1 CDK4 CDK6 CDKN1B CDKN2A CHEK1 CHEK2 CIC CREBBP CSF1R CTCF CTNNB1 DAXX DDR2 DNMT3A EGFR EP300 EPHA3 EPHA5 ERBB2 ERBB3 ERBB4 ESR1 EZH2 FANCA
FANCD2 FBXW7 FGFR1 FGFR2 FGFR3 FGFR4
